Gene set: GOMF_PHOSPHATASE_ACTIVITY
Species: Mus musculus
Database: MSigDB 2026.2.Mm, GO molecular function
Description: phosphatase activity
Exact source: GO:0016791

Members (260):
Acp1, Acp2, Acp3, Acp4, Acp5, Acp6, Acp7, Akp3, Alpi, Alpl, Alppl2, Angel1, Angel2, Aptx, Armt1, Atp1a1, Bckdk, Bpnt1, Bpnt2, Car3, Cdc14a, Cdc14b, Cdc25a, Cdc25b, Cdc25c,
Cdkn3, Cpped1, Ctdnep1, Ctdp1, Ctdsp1, Ctdsp2, Ctdspl, Ctdspl2, Dusp1, Dusp10, Dusp11, Dusp12, Dusp13a, Dusp13b, Dusp14, Dusp15, Dusp16, Dusp18, Dusp19, Dusp2, Dusp21, Dusp22, Dusp23, Dusp26, Dusp28,
Dusp29, Dusp3, Dusp4, Dusp5, Dusp6, Dusp7, Dusp8, Dusp9, Dxo, Enoph1, Enpp1, Enpp3, Ephx2, Epm2a, Eya1, Eya2, Eya3, Eya4, Fbp1, Fbp2, Fig4, G6pc1, G6pc2, G6pc3, Hddc2,
Hdhd2, Htt, Ilkap, Impa1, Impa2, Inpp1, Inpp4a, Inpp4b, Inpp5a, Inpp5b, Inpp5d, Inpp5e, Inpp5f, Inpp5j, Inpp5k, Inppl1, Lck, Lhpp, Lpin1, Lpin2, Lpin3, Mdp1, Minpp1, Mtm1, Mtmr1,
Mtmr14, Mtmr2, Mtmr3, Mtmr4, Mtmr6, Mtmr7, Nanp, Nit1, Noct, Nt5c, Nt5c1a, Nt5c1b, Nt5c2, Nt5c3, Nt5c3b, Nt5dc1, Nt5dc2, Nt5dc3, Nt5e, Nt5m, Ocrl, Pald1, Pank4, Pdp1, Pdp2,
Pdxp, Pfkfb1, Pfkfb2, Pfkfb3, Pfkfb4, Pgam5, Pgp, Phlpp1, Phlpp2, Phospho1, Phospho2, Phpt1, Pip4p1, Pip4p2, Plcd1, Plpp1, Plpp2, Plpp3, Plpp4, Plpp5, Plpp6, Plpp7, Plppr1, Plppr2, Plppr3,
Plppr4, Plppr5, Pnkp, Pp2d1, Ppa1, Ppa2, Ppef1, Ppef2, Ppm1a, Ppm1b, Ppm1d, Ppm1e, Ppm1f, Ppm1g, Ppm1h, Ppm1j, Ppm1k, Ppm1l, Ppm1m, Ppm1n, Ppp1ca, Ppp1cb, Ppp1cc, Ppp1r12a, Ppp1r3a,
Ppp1r3b, Ppp1r3c, Ppp1r3d, Ppp1r3e, Ppp2ca, Ppp2cb, Ppp2r1a, Ppp2r2a, Ppp2r3d, Ppp3ca, Ppp3cb, Ppp3cc, Ppp3r1, Ppp4c, Ppp5c, Ppp6c, Pptc7, Prune1, Psph, Pten, Ptk2, Ptp4a1, Ptp4a2, Ptp4a3, Ptpa,
Ptpdc1, Ptpmt1, Ptpn1, Ptpn11, Ptpn12, Ptpn13, Ptpn14, Ptpn18, Ptpn2, Ptpn21, Ptpn22, Ptpn23, Ptpn3, Ptpn4, Ptpn5, Ptpn6, Ptpn7, Ptpn9, Ptpra, Ptprb, Ptprc, Ptprd, Ptpre, Ptprf, Ptprg,
Ptprh, Ptprj, Ptprk, Ptprm, Ptprn2, Ptpro, Ptprq, Ptprr, Ptprs, Ptprt, Ptpru, Ptprz1, Pudp, Pxylp1, Ripk1, Rngtt, Rpap2, Sacm1l, Sgpp1, Sgpp2, Ssh1, Ssh2, Ssh3, Ssu72, Styxl2,
Synj1, Synj2, Tab1, Thnsl2, Tigar, Timm50, Tns2, Tpte, Ubash3b, Ublcp1
